Organism: Homo sapiens
Source: Enrichr library DSigDB
Set type: genes related to a drug: targets, kinase assay hits, perturbation signatures and literature links
Resource: http://tanlab.ucdenver.edu/DSigDB/DSigDBv1.0/

Genes (23):
- THPO (thrombopoietin)
- TOP1 (DNA topoisomerase I)
- MCL1 (MCL1 apoptosis regulator, BCL2 family member)
- HSD17B10 (hydroxysteroid 17-beta dehydrogenase 10)
- KLF5 (KLF transcription factor 5)
- TNF (tumor necrosis factor)
- ATXN2 (ataxin 2)
- ATAD5 (ATPase family AAA domain containing 5)
- CYP3A4 (cytochrome P450 family 3 subfamily A member 4)
- JAK2 (Janus kinase 2)
- HNRNPA1 (heterogeneous nuclear ribonucleoprotein A1)
- S1PR3 (sphingosine-1-phosphate receptor 3)
- NOD2 (nucleotide binding oligomerization domain containing 2)
- CYP2C19 (cytochrome P450 family 2 subfamily C member 19)
- HIF1A (hypoxia inducible factor 1 subunit alpha)
- NFE2L2 (NFE2 like bZIP transcription factor 2)
- TDP1 (tyrosyl-DNA phosphodiesterase 1)
- CYP1A2 (cytochrome P450 family 1 subfamily A member 2)
- EIF2AK3 (eukaryotic translation initiation factor 2 alpha kinase 3)
- EHMT2 (euchromatic histone lysine methyltransferase 2)
- NOD1 (nucleotide binding oligomerization domain containing 1)
- HBB (hemoglobin subunit beta)
- MTOR (mechanistic target of rapamycin kinase)

Set: camptothecin TTD 00002656
